Organism: Mus musculus
Source: miEAA, NPInter mature

microRNAs (4):
- mmu-miR-290a-5p
- mmu-miR-292a-5p
- mmu-miR-293-5p
- mmu-miR-876-5p

microRNA set: NONMMUG001819
